Curated Gene Ontology annotations of one organism
Evidence codes: ISS sequence or structural similarity

ribonucleoside triphosphate phosphatase activity (molecular function, GO:0017111)
- Q66849 (Genome polyprotein): enables, ISS

host cell cytoplasm (cellular component, GO:0030430)
- Q66849: located in, ISS

host cell nucleus (cellular component, GO:0042025)
- Q66849: located in, ISS

positive stranded viral RNA replication (biological process, GO:0039690)
- Q66849: involved in, ISS

symbiont-mediated activation of host autophagy (biological process, GO:0039520)
- Q66849: involved in, ISS

symbiont-mediated suppression of host mRNA export from nucleus (biological process, GO:0039522)
- Q66849: involved in, ISS

symbiont-mediated suppression of host translation initiation (biological process, GO:0039606)
- Q66849: involved in, ISS

Organism: Echovirus 9 strain Hill
